Vascular smooth muscle cell(VSMC), Bone
Mus musculus, CellMarker 2.0

Cell Ontology: CL:0000359
Papers: Cellular Heterogeneity and Lineage Restriction during Mouse Digit Tip Regeneration at Single-Cell Resolution. Developmental cell 2020 (PMID 32097654) | Regional specialization and fate specification of bone stromal cells in skeletal development. Cell reports 2021 (PMID 34260921)
Tissue: Bone
Condition: normal

Marker genes (6):
- Acta2 (actin alpha 2, smooth muscle, aorta): experiment (PMID 34260921)
- Myh11 (myosin, heavy polypeptide 11, smooth muscle): experiment (PMID 32097654, 34260921)
- Notch3 (notch 3): experiment (PMID 32097654)
- Pdgfrb (platelet derived growth factor receptor, beta polypeptide): experiment (PMID 34260921)
- Pecam1 (platelet/endothelial cell adhesion molecule 1): experiment (PMID 32097654)
- Rgs5 (regulator of G-protein signaling 5): experiment (PMID 32097654)
